Disease: von Hippel-Lindau disease
Species: Homo sapiens
Database: GenCC gene-disease validity submissions
Identifier: MONDO:0008667

Genes (2):
- CCND1 (cyclin D1): supportive (autosomal dominant, Orphanet) PMID:12097293
- VHL (von Hippel-Lindau tumor suppressor): definitive (autosomal dominant, ClinGen) PMID:7728151 PMID:8069305; strong (autosomal dominant, Genomics England PanelApp); strong (autosomal dominant, Labcorp Genetics (formerly Invitae)) PMID:1967104 PMID:1982450; supportive (autosomal dominant, Orphanet); 1 more
